NCIH1755 LUNG
Homo sapiens, Enrichr library Cancer Cell Line Encyclopedia

Set type: genes highly expressed in a cancer cell line relative to other lines
Resource: https://portals.broadinstitute.org/ccle/home

Genes (59):
- ADAMTS15 (ADAM metallopeptidase with thrombospondin type 1 motif 15)
- AMBP (alpha-1-microglobulin/bikunin precursor)
- ARSI (arylsulfatase family member I)
- BMPER (BMP binding endothelial regulator)
- C1QTNF4 (C1q and TNF related 4)
- CALCA (calcitonin related polypeptide alpha)
- CFAP95 (cilia and flagella associated protein 95)
- COL4A6 (collagen type IV alpha 6 chain)
- CPB2 (carboxypeptidase B2)
- CTAG2 (cancer/testis antigen 2)
- DAW1 (dynein assembly factor with WD repeats 1)
- DPP10 (dipeptidyl peptidase like 10)
- FMR1NB (FMR1 neighbor)
- FRZB (frizzled related protein)
- G6PD (glucose-6-phosphate dehydrogenase)
- HTR7 (5-hydroxytryptamine receptor 7)
- HTRA3 (HtrA serine peptidase 3)
- JAKMIP3 (Janus kinase and microtubule interacting protein 3)
- KIAA0319 (KIAA0319)
- KLHL4 (kelch like family member 4)
- KLRD1 (killer cell lectin like receptor D1)
- KRABD1 (KRAB domain containing 1)
- LAMA3 (laminin subunit alpha 3)
- LINC02912 (long independently transcribed non-coding RNA 2912)
- LOC100128840
- LOC100506870
- LOC219731
- LOC375196 (uncharacterized LOC375196)
- LOC389023
- LOC441601
- LYPD6 (LY6/PLAUR domain containing 6)
- MAGEA10 (MAGE family member A10)
- MAGEA4 (MAGE family member A4)
- MYO16 (myosin XVI)
- NPY (neuropeptide Y)
- NR0B1 (nuclear receptor subfamily 0 group B member 1)
- PDE7B (phosphodiesterase 7B)
- PICSAR (P38 inhibited cutaneous squamous cell carcinoma associated lincRNA)
- PID1 (phosphotyrosine interaction domain containing 1)
- PRR19 (proline rich 19)
- PTPRN (protein tyrosine phosphatase receptor type N)
- RHOXF1 (Rhox homeobox family member 1)
- RNASE11 (ribonuclease A family member 11 (inactive))
- RNF17 (ring finger protein 17)
- RSPO3 (R-spondin 3)
- SLC30A8 (solute carrier family 30 member 8)
- SMIM43 (small integral membrane protein 43)
- SMOX (spermine oxidase)
- SPAG6 (sperm associated antigen 6)
- SSX1 (SSX family member 1)
- SSX3 (SSX family member 3)
- SSX5 (SSX family member 5)
- TDP2 (tyrosyl-DNA phosphodiesterase 2)
- TFDP3 (transcription factor Dp family member 3)
- TKTL1 (transketolase like 1)
- TRPC4 (transient receptor potential cation channel subfamily C member 4)
- UGT1A8 (UDP glucuronosyltransferase family 1 member A8)
- UQCC1 (ubiquinol-cytochrome c reductase complex assembly factor 1)
- ZSCAN31 (zinc finger and SCAN domain containing 31)
